Organism: Canis lupus familiaris
Source: Gene Ontology annotations
Aspect: biological process
Evidence codes: IBA biological aspect of ancestor; IEA electronic annotation; ISS sequence or structural similarity

Genes annotated directly (2):
- SCN7A: involved in, IBA; IEA
- SCNN1B: involved in, IEA; ISS

Genes annotated directly: involved in, IEA (8):
SLC9B2, SLC12A1, SCNN1G, SCNN1A, SLC12A3, EDNRB, EDNRA, SLC12A2

Further genes annotated to more specific terms (12):
ATP12A, ATP1A1, ATP1A2, ATP1A3, ATP1B1, ATP1B2, ATP1B3, ATP4A, ATP4B, SLC8A1, SLC9A1, SLC9A3

GO term: sodium ion homeostasis
Any process involved in the maintenance of an internal steady state of sodium ions within an organism or cell.
Identifier: GO:0055078
Parent terms: is a monoatomic cation homeostasis; is a inorganic ion homeostasis
Child terms with annotated genes: intracellular sodium ion homeostasis (15); renal sodium excretion (1)
